thromboxane A2 signaling pathway
Canis lupus familiaris, Gene Ontology annotations

A G protein-coupled receptor signaling pathway initiated by thromboxane A2 binding to its receptor on the surface of a target cell, and ending with the regulation of a downstream cellular process, e.g. transcription.

Identifier: GO:0038193
Synonyms: TXA(2) receptor signaling; TXA2 signaling
Parent terms: is a G protein-coupled receptor signaling pathway
Aspect: biological process
Evidence codes: IEA electronic annotation

Genes annotated directly (1):
- TBXA2R (thromboxane A2 receptor): involved in, IEA
